# Crossed Polydactyly, Type I

Organism: Homo sapiens
Source: Rat Genome Database disease ontology annotations
Evidence codes: IAGP association of genotype and phenotype

Genes annotated directly (1):
- GLI3 (GLI family zinc finger 3): IAGP PMID:16874813

Identifier: DOID:9007878
Parent terms: is a polydactyly
